GO term: neurofilament bundle assembly
Species: Bos taurus
Database: Gene Ontology annotations
Description: The assembly of neurofilaments into bundles, in which the filaments are longitudinally oriented, with numerous crossbridges between them. Neurofilament bundles may be cross-linked to each other, to membrane-bounded organelles or other cytoskeletal structures such as microtubules.
Identifier: GO:0033693
Synonyms: NF bundle assembly
Parent terms: is a intermediate filament bundle assembly
Aspect: biological process
Evidence codes: IBA biological aspect of ancestor; IEA electronic annotation; ISS sequence or structural similarity

Genes annotated directly (2):
- NEFL (neurofilament light chain): involved in, ISS; IBA; IEA
- NEFM (neurofilament medium chain): involved in, IBA
